# monilethrix 1

Organism: Homo sapiens
Source: Alliance of Genome Resources disease annotations
Evidence codes: IAGP association of genotype and phenotype

A hair disease that is characterized by beading of the hair shaft caused by periodic constrictions and that has material basis in heterozygous mutation in the hair cortex keratin gene KRT86 on chromosome 12q13.

Associated genes (1):
- KRT86 (keratin 86): implicated, IAGP

Identifier: DOID:0061145
Synonyms: MNLIX1
Parent terms: is a monilethrix
